Organism: Homo sapiens
Source: DSigDB
Evidence: ChEMBL activity

Targets (2):
- CYP2C19 (cytochrome P450 family 2 subfamily C member 19): AC50 1258.93 nM; Potency 1258.9 nM
- CYP2D6 (cytochrome P450 family 2 subfamily D member 6 (gene/pseudogene)): AC50 12589.2 nM; Potency 12589.3 nM

Compound: RACLOPRIDE
